Organism: Homo sapiens
Source: ChEA3 tissue library, all tissues
Content: genes co-expressed with the factor in samples of this tissue

Co-expressed genes (300):
TUBA1C, EN2, MTATP8P2, RP11-700P18.1, NBEAL1, SHH, CHCHD3, EN1, LMX1A, CCT6B, SLC51A, MTCO3P12, SIM1, DDC, SCG3, RPL9, HSP90AA1, ZNF490, CADPS, CNPY1, NKX6-1, PBX1, HEPACAM2, HES1, SCG5,
CPE, SPC25, COX7A2, CMC2, RP11-680E19.1, HERC2P5, RP11-10G12.2, RNF5P1, CTC-281F24.2, RP11-115D7.3, ETFB, HERC2P8, RPL41, TTR, ZKSCAN3, SSR4, EPHB2, MGAT4D, SLC30A8, ATP6V1G1, UBL5, OPHN1, XKR4, RPL21, EIF5AP2,
SYT17, RP4-613B23.5, SCN3A, FOXP2, RP11-419L20.2, CTD-2014N11.1, STMN1, DSTNP2, ANKRD36BP1, PTMA, HSP90AA2P, ELAVL4, NKX2-2, RBP1, GTF2IP1, TOX3, GCG, ARMC10, FMN2, CTC-487M23.8, TMEM14A, ARX, RP11-475I24.9, AC108925.1, CHGB,
INSM1, NCALD, PET100, CNTN4, FOXB1, PCSK2, ATP5F1E, ZNF283, RP11-613H2.2, SCGN, TMSB10, ST18, SMAD9, SNHG33, KLF2P2, MGC2752, AL354828.2, HSPE1, BEX5, RP11-395P16.1, CMB9-22P13.1, AL590762.11, FFAR1, A1CF, TM4SF4,
ERO1B, NPC1L1, PLCXD2, NPAS2, CXXC4, ZNG1F, NDUFB3, H4C3, COMMD6, ZNF20, CASD1, HMGB1P39, XKR9, ABBA01000934.1, ATP5MJ, AC010886.2, C2orf72, CNNM1, SEM1, PSPN, PDX1, SUMO2, POU3F4, NMNAT1, BEX1,
KCNJ6, ARL4A, RP11-385J1.3, NHLH2, BEX3, PTPRN2, SAR1B, C4orf36, SPON1, RFX6, MLXIPL, RPL31, PVRIG2P, ATP6V1G2-DDX39B, ZBTB20, PCDH8, KCNH6, MTATP8P1, AC006026.1, SNURF, SLC29A4, POU3F1, CEP126, ANKS4B, PLCXD3,
UCN3, DIPK2A, DAND5, SLC16A7, NR4A2, TMSB15B, MAP3K13, CYSTM1, HMGN2P4, COA3, RPL34, RAB3C, RPL37A, PLA2G2C, FAR2P3, WNT4, ZC2HC1A, TMSB15A, COX16, ABCC8, DMRTA2, ANKRD6, DNAJC22, RP11-574K11.31, ARHGEF39,
SRP14, LYRM2, DNAAF19, DDX6, MAGI2, CFC1, FAM221A, ASGR1, ZNF385D, TCP11X1, RAB4B-EGLN2, GRIA3, SULT1C2, RP5-994D16.11, RP11-229P13.2, RP11-371E8.4, NDUFA1, RPL37, INS, FRMD8P1, FMC1, FKRP, INSC, PTPRO, FAM110D,
AC009022.1, ZNF462, TMEM258, BNIP3P28, F10, SLC16A12, TMEM213, AC016712.1, HNF4A, DYNC2LI1, RPS29, GEMIN6, RP11-1021N1.1, PAQR7, NEUROD1, PRRG4, QPCT, IMMP1L, RP1-99E18.2, RIN2, ABCA5, FZD3, PHPT1, OR4F13P, RPL30,
MRPL33, MRPS33, SOX2, EBF3, MBOAT4, MT-ATP8, IGDCC3, STMN2, CH17-260O16.1, RP11-804M7.1, ELAPOR1, RP11-566K19.12, NTN1, SCGB2A1, SENP7, IL18BP, RP11-231P20.6, U2AF1, CCDC167, COX7A2L, ZNF90P3, ELAVL2, PGM2L1, PIGP, DYNC1I2,
PEG3, RP11-864I4.1, FEV, ARFGEF3, TCEAL9, CCNB3P1, FBXL18, RAB11A, AC018865.5, FAM153CP, FYTTD1P1, ABCC9, ZNF726, RND1, AC026271.5, PCDHB13, ABC7-42404400C24.1, FXYD2, PAK3, GVQW1, RIMBP2, OLA1P2, PEMT, TCP11X2, CA5A,
AC073551.1, AC003002.6, CELF4, CEP15, SPATS2L, TATDN3, FREM1, ELOB, FAR2P2, MARVELD2, POU3F2, AC066615.1, SORCS2, NAA20, ATP5PD, COL27A1, FAM229B, ZNF503, SMIM26, RAET1E, KLB, RTBDN, SULF1, DNAJC12, ZC3H12D

Transcription factor: FOXA2 (forkhead box A2)
